Organism: Homo sapiens
Source: Gene Ontology annotations
Aspect: biological process
Evidence codes: IBA biological aspect of ancestor; IDA direct assay; IEA electronic annotation

Genes annotated directly (2):
- LARS2: involved in, IDA PMID:10684970; IEA; IBA
- LARS1: involved in, IDA PMID:25051973; IEA; IBA

GO term: leucyl-tRNA aminoacylation
The process of coupling leucine to leucyl-tRNA, catalyzed by leucyl-tRNA synthetase. The leucyl-tRNA synthetase is a class-I synthetase. The activated amino acid is transferred to the 2'-OH group of a leucine-accetping tRNA. The 2'-O-aminoacyl-tRNA will ultimately migrate to the 3' position via transesterification.
Identifier: GO:0006429
Parent terms: is a tRNA aminoacylation for protein translation
